Organism: Homo sapiens
Source: Harmonizome dataset GO Cellular Component Annotations 2015
Set type: cellular component

Genes (9):
- MAOB (monoamine oxidase B)
- ADAP2 (ArfGAP with dual PH domains 2)
- ABCF2 (ATP binding cassette subfamily F member 2)
- HSD17B8 (hydroxysteroid 17-beta dehydrogenase 8)
- SDHD (succinate dehydrogenase complex subunit D)
- ABCB6 (ATP binding cassette subfamily B member 6 (LAN blood group))
- ABCB8 (ATP binding cassette subfamily B member 8)
- HADHB (hydroxyacyl-CoA dehydrogenase trifunctional multienzyme complex subunit beta)
- CIDEA (cell death inducing DFFA like effector a)

Set: mitochondrial envelope
The double lipid bilayer enclosing the mitochondrion and separating its contents from the cell cytoplasm; includes the intermembrane space. (Gene Ontology, GO_0005740)
Link: http://amigo.geneontology.org/amigo/term/GO:0005740
